phasmid socket absent WBPhenotype:0001225
Caenorhabditis elegans, WormEnrichr library Phenotypes WormBase 2018

Set type: genes associated with a phenotype

Genes (26):
bet-1, C40H5.8, cdk-2, cdk-8, ceh-20, egl-27, ham-3, icd-1, K03B8.4, let-526, lin-17, lin-54, lit-1, oac-48, pbrm-1, pop-1, psa-3, rnt-1, snfc-5, swsn-1, swsn-2.2, swsn-4, tlp-1, Y48G8AL.15, Y65B4BL.6,
zen-4
